# Growth Hormone-Producing Pituitary Gland Neoplasm

Organism: Homo sapiens
Source: Harmonizome dataset DisGeNET Gene-Disease Associations
Set type: disease
Association: gene-disease associations curated from genetic association studies
Measurement: genetic association by data aggregation from genome-wide association and other genetic association studies

Genes (14):
SSTR5, ARG2, STAT3, PRKAR1A, PLAGL1, FLNA, ZACN, GH1, GNAS, CDKN2A, SCG2, AIP, SST, GHRH

Link: https://www.disgenet.org/browser/0/1/0/C0278864
